Compounds and their targets, Probes & Drugs
Organism: Homo sapiens
Each line gives the genes, then the name.

HPSE (biochemical pActivity 6.5) -> PD243831
HPSE (biochemical pActivity 7.12) -> PD128467
HPSE (inhibitor; covalent) -> PD193662
HRAS (biochemical pActivity 4.0) -> kobe2602
HRAS (biochemical pActivity 4.7) -> Kobe0065
HRAS (inhibitor; covalent) -> PD193625
HRAS (inhibitor; covalent) -> PD195340
HRAS (inhibitor; covalent) -> PD195344
HRH1 (agonist; biochemical pActivity 4.7); HRH2 (biochemical pActivity 6.19) -> UR-PG153
HRH1 (agonist; biochemical pActivity 4.7); HRH2 (biochemical pActivity 7.01) -> UR-PG131A
HRH1 (agonist; biochemical pActivity 5.2); HRH2 (biochemical pActivity 6.69) -> UR-PG55B
HRH1 (agonist; biochemical pActivity 5.7) -> PD046570
HRH1 (agonist; biochemical pActivity 5.8) -> PD046507
HRH1 (agonist; biochemical pActivity 5.9) -> PD003182
HRH1 (antagonist) -> ISOTHIPENDYL
HRH1 (antagonist) -> bepotastine
HRH1 (antagonist) -> ACEPROMETAZINE
HRH1 (antagonist) -> NOBERASTINE
HRH1 (antagonist) -> BAMIPINE
HRH1 (antagonist); CHRM1 (agonist) -> OXOMEMAZINE
HRH1 (antagonist; biochemical pActivity 5.4); HRH3 (antagonist; biochemical pActivity 7.0; cellular pActivity 7.03) -> A-317920
HRH1 (antagonist; biochemical pActivity 6.5); HRH2 (agonist; biochemical pActivity 7.15) -> ARPROMIDINE
HRH1 (antagonist; biochemical pActivity 6.6) -> BU-E 47
HRH1 (antagonist; biochemical pActivity 6.9) -> (+)-cis-H2-PAT
HRH1 (antagonist; biochemical pActivity 7.5; cellular pActivity 7.5); CCR3 (antagonist; biochemical pActivity 8.2; cellular pActivity 7.6); KCNH2 (inhibitor; biochemical pActivity 4.8; cellular pActivity 4.6) -> AZD-3778
HRH1 (antagonist; biochemical pActivity 8.0) -> (+/-)-cis-H2-PAT
HRH1 (antagonist; biochemical pActivity 8.21; drug target) -> EMEDASTINE
HRH1 (antagonist; biochemical pActivity 8.64; drug target) -> METHDILAZINE
HRH1 (antagonist; cellular pActivity 7.72; drug target) -> VAPITADINE
HRH1 (antagonist; drug target) -> ALCAFTADINE
HRH1 (antagonist; drug target) -> bepotastine
HRH1 (biochemical pActivity 4.42); SSTR5 (cellular pActivity 7.26) -> PD088947
HRH1 (biochemical pActivity 4.97); HRH2 (biochemical pActivity 4.72); HRH3 (biochemical pActivity 7.58) -> Alpha-Amino-2-Indanacetic Acid
HRH1 (biochemical pActivity 5.0); FNTB (inhibitor; biochemical pActivity 10.3; cellular pActivity 9.25) -> A-409100
HRH1 (biochemical pActivity 5.26); LPAR1 (biochemical pActivity 7.0; cellular pActivity 7.6) -> Ro 6842262
HRH1 (biochemical pActivity 5.27); PTAFR (antagonist; biochemical pActivity 6.2) -> Sch-40338
HRH1 (biochemical pActivity 5.3); HRH2 (biochemical pActivity 4.17); HRH3 (biochemical pActivity 8.14) -> PD242390
HRH1 (biochemical pActivity 5.3); SSTR5 (cellular pActivity 7.28) -> PD088949
HRH1 (biochemical pActivity 5.44); HTR2B (biochemical pActivity 7.03); SSTR5 (cellular pActivity 6.7) -> PD088945
HRH1 (biochemical pActivity 5.58); SSTR1 (biochemical pActivity 5.76); SSTR5 (cellular pActivity 7.89) -> CHEMBL236788
